Organism: Homo sapiens
Source: Harmonizome dataset Pathway Commons Protein-Protein Interactions
Set type: interacting protein
Association: protein-protein associations from low-throughput or high-throughput protein-protein interaction data
Measurement: association by data aggregation

Genes (39):
- SPHK1 (sphingosine kinase 1)
- LYN (LYN proto-oncogene, Src family tyrosine kinase)
- VAV1 (vav guanine nucleotide exchange factor 1)
- LCP2 (lymphocyte cytosolic protein 2)
- PRKCD (protein kinase C delta)
- FOS (Fos proto-oncogene, AP-1 transcription factor subunit)
- CBL (Cbl proto-oncogene)
- RAF1 (Raf-1 proto-oncogene, serine/threonine kinase)
- CBLB (Cbl proto-oncogene B)
- PLCG2 (phospholipase C gamma 2)
- SHC1 (SHC adaptor protein 1)
- JUN (Jun proto-oncogene, AP-1 transcription factor subunit)
- LAT (linker for activation of T cells)
- KLRG1 (killer cell lectin like receptor G1)
- PTPN6 (protein tyrosine phosphatase non-receptor type 6)
- PLA2G4A (phospholipase A2 group IVA)
- PLCB2 (phospholipase C beta 2)
- GAB2 (GRB2 associated binding protein 2)
- PIK3CA (phosphatidylinositol-4,5-bisphosphate 3-kinase catalytic subunit alpha)
- PIK3R1 (phosphoinositide-3-kinase regulatory subunit 1)
- LAT2 (linker for activation of T cells family member 2)
- FCER1A (Fc epsilon receptor Ia)
- NFATC2 (nuclear factor of activated T cells 2)
- HSP90AA1 (heat shock protein 90 alpha family class A member 1)
- PLCB1 (phospholipase C beta 1)
- SOS1 (SOS Ras/Rac guanine nucleotide exchange factor 1)
- SYK (spleen associated tyrosine kinase)
- PTK2 (protein tyrosine kinase 2)
- PLCB3 (phospholipase C beta 3)
- PLD2 (phospholipase D2)
- PLCG1 (phospholipase C gamma 1)
- AKT1 (AKT serine/threonine kinase 1)
- BTK (Bruton tyrosine kinase)
- HCLS1 (hematopoietic cell-specific Lyn substrate 1)
- PTPN11 (protein tyrosine phosphatase non-receptor type 11)
- GRB2 (growth factor receptor bound protein 2)
- APP (amyloid beta precursor protein)
- FER (FER tyrosine kinase)
- ITK (IL2 inducible T cell kinase)

Gene set: MS4A2
membrane-spanning 4-domains, subfamily A, member 2. The allergic response involves the binding of allergen to receptor-bound IgE followed by cell activation and the release of mediators responsible for the manifestations of allergy. The IgE-receptor, a tetramer composed of an alpha, beta, and 2 disulfide-linked gamma chains, is found on the surface of mast cells and basophils. This gene encodes the beta subunit of the high affinity IgE receptor which is a member of the membrane-spanning 4A gene family. Members of this nascent protein family are characterized by common structural features and similar intron/exon splice boundaries and display unique expression patterns among hematopoietic cells and nonlymphoid tissues. This family member is localized to 11q12, among a cluster of membrane-spanning 4A gene family members. Alternative splicing results in multiple transcript variants encoding distinct proteins. Additional transcript variants have been described but require experimental validation. [provided by RefSeq, Mar 2012] (NCBI Entrez Gene Database, 2206)
Link: http://www.ncbi.nlm.nih.gov/gene/2206
